CTD Gene-Disease Associations
Organism: Homo sapiens
Source: Harmonizome
Disease-gene interactions from manually curated literature

FSHB (Lateral Medullary Syndrome)
DHS (Dehydrated Hereditary Stomatocytosis, Pseudohyperkalemia, and Perinatal Edema)
ANGPTL3 (Hypobetalipoproteinemia, Familial, 2)
MHS3 (Malignant hyperthermia susceptibility type 3)
KCNJ11, ABCC8, GCK (Congenital Hyperinsulinism)
HSD17B10, HUWE1 (Mental Retardation, X-Linked, Syndromic 10)
DNMT1, NGF, RETREG1, NTRK1 (Hereditary Sensory and Autonomic Neuropathies)
TYMP (Mitochondrial neurogastrointestinal encephalopathy syndrome)
CCV (Cataract congenital Volkmann type)
NPHS1 (Nephrosis, congenital)
UTP4 (North American Indian Childhood Cirrhosis)
C9 (Facial Dermatoses)
DBH (dopamine beta hydroxylase deficiency)
H6PD, HSD11B1 (Cortisone reductase deficiency)
AHR (Peanut Hypersensitivity)
PUS1, YARS2 (Myopathy with lactic acidosis and sideroblastic anemia)
DIAPH1 (Deafness, Autosomal Dominant 1)
ATP7A (Menkes Kinky Hair Syndrome)
SLEH1 (SYSTEMIC LUPUS ERYTHEMATOSUS WITH HEMOLYTIC ANEMIA, SUSCEPTIBILITY TO, 1)
DSP (Epidermolysis bullosa, lethal acantholytic)
FAS, MAPK8, FYN, BCL2L1 (Abnormalities, Severe Teratoid)
WNT7A, TP53, CDKN2A (Urogenital Neoplasms; Tumors or cancer of the UROGENITAL SYSTEM in either the male or the female. (Experimental Factor Ontology, EFO_0003863))
IL1A, IL1B, TNF, IL6 (HIV Wasting Syndrome)
POMT1 (MUSCULAR DYSTROPHY-DYSTROGLYCANOPATHY (CONGENITAL WITH MENTAL RETARDATION), TYPE B, 1)
SMN1 (Spinal muscular atrophy 4)
SYCP3 (Abortion, Habitual)
MKRN3, KISS1R (Precocious Puberty, Central)
PLSA1 (Primary Lateral Sclerosis, Adult, 1)
BEST1 (Vitreoretinochoroidopathy)
PTGER3 (Pemphigoid, Benign Mucous Membrane)
